Organism: Bos taurus
Source: Gene Ontology annotations
Aspect: biological process
Evidence codes: IBA biological aspect of ancestor; IEA electronic annotation; ISS sequence or structural similarity

Genes annotated directly (3):
- RAPGEF2 (Rap guanine nucleotide exchange factor 2): involved in, ISS
- SEMA6A (semaphorin 6A): involved in, IBA
- SHTN1 (shootin 1): involved in, IBA; IEA

Genes annotated directly: involved in, IEA (6):
- ARHGEF2 (Rho/Rac guanine nucleotide exchange factor 2)
- DAB2IP (DAB2 interacting protein)
- KIF20B (kinesin family member 20B)
- NIPBL (NIPBL cohesin loading factor)
- NSMF (NMDA receptor synaptonuclear signaling and neuronal migration factor)
- ZNF609 (zinc finger protein 609)

Further genes annotated to more specific terms (1):
- RELN (reelin)

GO term: positive regulation of neuron migration
Any process that activates or increases the frequency, rate or extent of neuron migration.
Identifier: GO:2001224
Synonyms: positive regulation of neuron chemotaxis; positive regulation of neuronal migration
Parent terms: is a positive regulation of cell migration; is a regulation of neuron migration
Regulates: positively regulates neuron migration
Child terms with annotated genes: positive regulation of motor neuron migration (1)
